Organism: Saccharomyces cerevisiae S288C
Source: Gene Ontology annotations
Aspect: molecular function
Further genes annotated only to more specific terms: 320
Evidence codes: IBA biological aspect of ancestor; IDA direct assay; IEA electronic annotation; IGI genetic interaction; IMP mutant phenotype

Genes annotated directly (23):
- GCD2 (translation initiation factor eIF2B subunit delta): enables, IGI with GCN2 PMID:8164676; IDA (has input GCN3) PMID:8887689; IDA (has input GCD7) PMID:8887689; IGI with GCN3 PMID:8887689; 2 more
- LRP1 (Lrp1p): enables, IDA (has input RRP6) PMID:24937447
- GCN3 (translation initiation factor eIF2B subunit alpha): enables, IMP PMID:8099443; IGI with GCD2 PMID:8887689; IGI with GCD7 PMID:8887689; IMP PMID:8887689; 2 more
- RTT10: enables, IDA (has input TRM7) PMID:31586407
- CSG2 (mannosylinositol phosphorylceramide synthase regulatory subunit): enables, IMP (has input ComplexPortal:CPX-1739; has input ComplexPortal:CPX-1740) PMID:12954640; IEA
- CMD1 (calmodulin): enables, IBA
- TRM732 (tRNA methylation protein TRM732): enables, IBA
- COX13 (cytochrome c oxidase subunit VIa): enables, IDA PMID:10429195; IBA
- SAE3 (Sae3p): enables, IDA PMID:39275989
- TPS3 (trehalose 6-phosphate synthase/phosphatase complex subunit): enables, IMP PMID:9837904; IEA
- PMP2 (proteolipid ATPase): enables, IGI with PMP1 (has input PMA1; has input PMA2) PMID:8063750; IEA
- ARP5 (actin-related protein ARP5): enables, IDA (has input Ino80 complex) PMID:26306040; IBA
- ILV6 (acetolactate synthase regulatory subunit): enables, IDA PMID:8972574; IBA
- INN1 (Inn1p): enables, IGI with CHS2 PMID:22956544
- MEI5 (Mei5p): enables, IDA PMID:39275989
- CYK3 (Cyk3p): enables, IGI with CHS2 PMID:22956544
- GCD7 (translation initiation factor eIF2B subunit beta): enables, IGI with GCN2 PMID:8164676; IGI with GCN3 PMID:8887689; IGI with GCD2 PMID:8887689; IMP PMID:9032257; 1 more
- RAI1 (decapping nuclease): enables, IDA PMID:10805743
- SSC1 (Hsp70 family ATPase SSC1): enables, IDA PMID:10464305
- TSL1 (trehalose 6-phosphate synthase/phosphatase complex subunit): enables, IDA PMID:8404905; IEA
- YPT10 (Rab family GTPase YPT10): enables, IDA (has input Mon1-Ccz1 complex) PMID:37463208
- DOC1 (anaphase promoting complex subunit DOC1): enables, IDA PMID:12402045
- PMP1 (proteolipid ATPase): enables, IGI with PMP2 PMID:8063750; IEA

Genes annotated directly: enables, IEA (6):
- RPN3 (proteasome regulatory particle lid subunit RPN3)
- DCS2 (5'-(N(7)-methyl 5'-triphosphoguanosine)-(mRNA) diphosphatase)
- RPN2 (proteasome regulatory particle base subunit RPN2)
- DCS1 (5'-(N(7)-methyl 5'-triphosphoguanosine)-(mRNA) diphosphatase)
- RPN1 (proteasome regulatory particle base subunit RPN1)
- DPM2 (dolichol phosphate-mannose biosynthesis regulatory proteins DPM2)

Complexes and other annotated entities (1):
- MEI5-SAE3 recombination assembly factor complex: enables, IDA (has input DMC1) PMID:39275989

GO term: enzyme regulator activity
A molecular function regulator that modulates a catalytic activity.
Identifier: GO:0030234
Synonyms: catalytic regulator activity; enzyme modulator
Parent terms: is a molecular function regulator activity
Child terms with annotated genes: enzyme inhibitor activity (63); enzyme activator activity (150); kinase regulator activity (74); phosphatase regulator activity (45); ornithine decarboxylase regulator activity (1); ligase regulator activity (1); ubiquitin-protein transferase regulator activity (10); nucleoside-triphosphatase regulator activity (114); peptidase regulator activity (10); inositol phosphoceramide synthase regulator activity (1); methyltransferase regulator activity (1); acetolactate synthase regulator activity (1)
